lung adenocarcinoma
Homo sapiens, Alliance of Genome Resources disease annotations

A lung non-small cell carcinoma that derives from epithelial cells of glandular origin.

Identifier: DOID:3910
Synonyms: adenocarcinoma of lung; bronchogenic lung adenocarcinoma; LUAD; nonsmall cell adenocarcinoma; non-small cell lung adenocarcinoma; PADC
Parent terms: is a adenocarcinoma; is a lung non-small cell carcinoma
Child terms with annotated genes: bronchiolo-alveolar adenocarcinoma (8)
Evidence codes: IAGP association of genotype and phenotype; IDA direct assay; IEA electronic annotation; IEP expression pattern; IGI genetic interaction; IMP mutant phenotype

Associated genes (151):
- ABCE1: marker, IEP PMID:18788636
- ADAM28: implicated, IMP PMID:30190423; IMP PMID:26800504 | marker, IEP PMID:29882245; IEP PMID:20112342
- AKR1A1: marker, IEP PMID:30727821
- ALX4: implicated, IDA PMID:18978557
- AMPD1: marker, IEP PMID:34517527
- ANAPC2: marker, IEP PMID:12036940
- APOC3: marker, IEP PMID:19322776
- ATRX (ATRX chromatin remodeler): marker, IEP PMID:31374064
- AXIN2: implicated, IAGP PMID:16820935; IAGP PMID:30346805
- AZGP1: marker, IEP PMID:17724461
- BHLHE41 (basic helix-loop-helix family member e41): marker, IEP PMID:18223678
- BTK: marker, IEP PMID:32351880
- CADM1: marker via orthology, IEA based on Cadm1 (Rno)
- CALR: implicated, IMP PMID:18245558
- CBX5: marker, IEP PMID:22900142
- CBX7: marker, IEP PMID:22214847
- CCND1: marker, IEP PMID:26681199; IEP PMID:28824300 | implicated, IMP PMID:19355812
- CCND2: implicated, IDA PMID:30308939
- CD44: marker, IEP PMID:29537891; IEP PMID:18091389
- CDC73: marker, IEP PMID:21692036
- CDH1: implicated via orthology, IEA based on Cdh1 (Rno)
- CDK4: marker, IEP PMID:9751261
- CDK6: marker, IEP PMID:10574260
- CHD4: implicated, IAGP PMID:29667179; IMP PMID:32228507
- CHRNA3: implicated, IAGP PMID:24686516; IAGP PMID:20554942; IAGP PMID:25233467 | marker, IEP PMID:24686516; IEP PMID:19223495
- CHRNA5: marker, IEP PMID:20124469; IEP PMID:23430818 | implicated, IAGP PMID:19577767; IAGP PMID:19223495; IAGP PMID:20554942; 1 more
- CHRNB4: marker, IEP PMID:20124469 | implicated, IDA PMID:22945651
- CLPTM1L: implicated, IMP PMID:24366883; IAGP PMID:23738012; IAGP PMID:23908149; 3 more | marker, IEP PMID:24366883
- COL10A1: marker, IEP PMID:33324550
- COL6A5: implicated, IAGP PMID:32193401
- CSF1R: marker, IEP PMID:23702648
- CXCR4: marker, IEP PMID:19716197; IEP PMID:30103827
- CYP24A1 (cytochrome P450 family 24 subfamily A member 1): implicated, IDA PMID:24736069 | marker, IEP PMID:25519225; IEP PMID:27793774
- DNMT3B: implicated, IAGP PMID:15528220
- DPT: marker, IEP PMID:34517527
- DUSP26: marker, IEP PMID:34517527
- E2F1 (E2F transcription factor 1): marker, IEP PMID:26695082
- E2F3: marker, IEP PMID:16938365
- EEF2: marker, IEP PMID:21554491
- EEF2K: marker, IEP PMID:30522114
- EGF: implicated, IAGP PMID:26625757
- EGFR: implicated, IAGP PMID:26824984
- EHF: marker, IEP PMID:41320721
- EHMT2: marker, IEP PMID:20940408
- EMSY: marker, IEP PMID:28824300
- EMX2: marker, IEP PMID:21726823
- ERBB2: implicated, IAGP PMID:26824984
- ERBB3: implicated, IAGP PMID:26824984
- ERBB4: implicated, IAGP PMID:26824984
- ERCC6: marker, IEP PMID:31615563
- ERGIC3: marker, IEP PMID:23374247
- ESCO2: implicated, IMP PMID:33573689
- EZH2: marker, IEP PMID:24097870
- FAS: marker, IEP PMID:29254206
- FES: implicated, IMP PMID:31573955
- FGF9: marker, IEP PMID:20464547
- FGFR4 (fibroblast growth factor receptor 4): implicated, IAGP PMID:19296538; IAGP PMID:16061909; IMP PMID:29402970
- FOXA1: marker, IEP PMID:12234996; IEP PMID:29072684
- FOXP1: marker via orthology, IEA based on Foxp1 (Rno)
- FUBP1: marker, IEP PMID:32481602
- FUT2 (fucosyltransferase 2 (H blood group)): implicated, IMP PMID:29228607
- FUT8: marker, IEP PMID:29228607
- GJB2: implicated via orthology, IEA based on Gjb2 (Rno)
- GPX3: marker, IEP PMID:23374247
- GSDMA: marker, IEP PMID:36505798
- GSDMB: marker, IEP PMID:36505798; IEP PMID:37462807
- GSDMC: marker, IEP PMID:36505798
- GSDMD: marker, IEP PMID:36505798
- GSDME: marker, IEP PMID:36505798
- HOXB7: marker, IEP PMID:22911672
- HSP90B1: marker, IEP PMID:23374247
- HTRA1: implicated, IMP PMID:24356998
- IDH1: marker, IEP PMID:29537891; IEP PMID:24046070
- IDH2: marker, IEP PMID:30128035; IEP PMID:29465809
- IGF2R: implicated via orthology, IEA based on Igf2r (Rno)
- IKZF1: marker, IEP PMID:32787735
- IL1R2: marker, IEP PMID:29942094; IEP PMID:31921619
- IQSEC1 (IQ motif and Sec7 domain ArfGEF 1): implicated, IGI PMID:24902879
- ITGAD: marker, IEP PMID:34517527
- JAK2: implicated, IMP PMID:27025877
- JMJD6: marker, IEP PMID:41320721
- JUN: marker, IEP PMID:39972491
- KMT2C: implicated, IAGP PMID:30821106 | marker, IEP PMID:32867667
- KRAS: implicated via orthology, IEA based on Kras (Rno) | implicated, IAGP PMID:11745231
- LECT2 (leukocyte cell derived chemotaxin 2): implicated, IMP PMID:30453282
- LRP1B: implicated, IAGP PMID:18948947
- MAP2K1: marker, IEP PMID:29254206
- MAP2K7: implicated, IMP PMID:34236045
- MAP4K4: implicated, IMP PMID:28306189 | marker, IEP PMID:33510968
- MCL1: implicated, IMP PMID:31200834 | marker, IEP PMID:31200834
- MICA: marker, IEP PMID:35780757
- MIER3: implicated, IDA PMID:35117188
- MIR127: implicated, IMP PMID:27869168
- MIR154: marker, IEP PMID:25386559
- MIR193B (microRNA 193b): marker, IEP PMID:39972491
- MIR20A: marker, IEP PMID:26560875
- MIR21: marker, IEP PMID:29892003
- MIR31: marker, IEP PMID:23946296; IEP PMID:29367106; IEP PMID:26657862; 1 more
- MIR3662: marker, IEP PMID:28964576
- MIR432: marker, IEP PMID:26942465 | implicated, IMP PMID:26942465
- MIR944: marker, IEP PMID:28964576
- MKI67: marker, IEP PMID:26942465
- MSH2: implicated, IAGP PMID:16614121
- MUC1: marker, IEP PMID:8694545
- MUC4: marker, IEP PMID:17126950
- MYC: implicated, IDA PMID:20033209
- NELL2: marker, IEP PMID:34517527
- NUF2: marker, IEP PMID:32226507
- PDCD1: marker, IEP PMID:34517527
- PIK3R1: marker, IEP PMID:26695082
- PLCG1: marker, IEP PMID:33077911
- PLOD2: marker, IEP PMID:29072684
- POU6F1 (POU class 6 homeobox 1): marker, IEP PMID:35504868
- PRAME: marker, IEP PMID:27241212
- PRDM1: implicated, IMP PMID:28378641
- PRNP: marker, IEP PMID:39972491
- PTCH1: implicated, IMP PMID:33359005
- PTPN13: marker, IEP PMID:22245727 | implicated, IAGP PMID:19672627; IMP PMID:33536603
- PTPRB (protein tyrosine phosphatase receptor type B): marker, IEP PMID:29254206; IEP PMID:7981622
- PTPRJ: implicated, IAGP PMID:19672627
- RARB: implicated, IDA PMID:26695082
- RBM10: implicated, IMP PMID:30955253; IAGP PMID:22980975 | marker, IEP PMID:29085465
- RUNX1: marker, IEP PMID:28926105
- SDC1: marker, IEP PMID:23374247
- SERPINA3: marker, IEP PMID:8620411
- SETD2: implicated, IMP PMID:33223508; IAGP PMID:27687306; IMP PMID:33707235
- SLC1A5: marker, IEP PMID:26279756
- SLC3A2: marker, IEP PMID:19171406
- SLC67A1: marker, IEP PMID:32726996
- SLC7A5 (solute carrier family 7 member 5): marker, IEP PMID:19171406; IEP PMID:26279756
- SNRPB: marker, IEP PMID:22876301
- SNRPE: marker, IEP PMID:22876301
- SOX30: marker, IEP PMID:26330328
- SOX4: marker, IEP PMID:29882245
- SPOP: marker, IEP PMID:31105033 | implicated, IMP PMID:30607139
- SRC: marker, IEP PMID:12826049
- SRSF1: marker, IEP PMID:23071587
- SRSF2: marker, IEP PMID:23071587
- SULT1A1: implicated, IAGP PMID:14688021
- SYT13: marker, IEP PMID:34517527
- TERT: implicated, IAGP PMID:23738012; IAGP PMID:24761905; IAGP PMID:19955392; 2 more
- TIMP3: marker, IEP PMID:23374247
- TNS1: marker, IEP PMID:38696904
- TOP2A: marker, IEP PMID:32201520
- TRAF4: marker, IEP PMID:29254206
- UBR5: implicated, IMP PMID:32867711
- WRAP53: marker, IEP PMID:28347242
- XPC: marker, IEP PMID:21327329; IEP PMID:17508409
- XPO1: marker, IEP PMID:33268793
- XRCC1: implicated, IAGP PMID:11104903; IAGP PMID:20003463
- ZFHX3: implicated, IAGP PMID:32653938

Shown not to apply (2):
- CLPTM1L : not implicated, IAGP PMID:24861918
- MSH2 : not implicated, IAGP PMID:16614121

Further genes annotated to more specific terms (4):
- DNMT1 (DNA methyltransferase 1)
- GSTP1 (glutathione S-transferase pi 1)
- EGR1 (early growth response 1)
- TP53 (tumor protein p53)
